GO Biological Process GeneRIF
Organism: Drosophila melanogaster
Source: FlyEnrichr
Each entry lists genes linked to the term through PubMed papers that mention both.

## hippo signaling (GO:0035329)
Genes: 192347, sd, POSH, hpo, Actbeta, dpp, yki

## histamine transport (GO:0051608)
Genes: 192347, Vmat, CarT, twz, TfAP-2

## histone H3-K27 methylation (GO:0070734)
Genes: escl, Pcl, Caf1-55, Su(z)12, esc, E(z)

## histone H3-K9 acetylation (GO:0043970)
Genes: p53, per, Ada2a, Ada3, tim, Clk, cyc, Ada2b

## histone H3-K9 methylation (GO:0051567)
Genes: G9a, His3:CG31613, AGO1, Dp1, 44833, eIF2gamma

## histone arginine methylation (GO:0034969)
Genes: G9a, HDAC6, LKRSDH, EcR, csul, HDAC1, Art4, Art1

## histone dephosphorylation (GO:0016576)
Genes: His3:CG31613, Cenp-C, flfl, Slbp, CSN8

## histone deubiquitination (GO:0016578)
Genes: 192347, Asx, Mp, e(y)2, 8680145, not

## histone lysine methylation (GO:0034968)
Genes: G9a, trr, piwi, Kdm4A, Sin3A, Jarid2, for

## histone mRNA metabolic process (GO:0008334)
Genes: Sirt1, vig, Snp, wge, vig2, gro, His2Av

## histone methylation (GO:0016571)
Genes: G9a, trr, piwi, Kdm4A, Jarid2, pps, for

## histone modification (GO:0016570)
Genes: p53, CycD, Sin3A, Jabba, sturkopf, ftz-f1, Sce, Gug

## homologous recombination (GO:0035825)
Genes: Hmr, Marcal1, Lhr, Blm, for, Acam

## hormone metabolic process (GO:0042445)
Genes: chic, Dh31, Akh, AstA, Capa

## hydrogen sulfide biosynthetic process (GO:0070814)
Genes: 192347, upd3, inaD, Ace, Gp93

## hydrogen sulfide metabolic process (GO:0070813)
Genes: 192347, upd3, inaD, Ace, Gp93

## imaginal disc development (GO:0007444)
Genes: fra, shg, Mmp1, anchor, Ubx, E2f1, ey, Atf3

## imaginal disc growth (GO:0007446)
Genes: wg, fra, shg, Nurf-38, Stat92E, E2f1, ey, Atf3

## inflammatory response (GO:0006954)
Genes: Atg16, sli, robo1, foxo, polybromo

## innate immune response in mucosa (GO:0002227)
Genes: nub, Myo61F, PGRP-LB, foxo, Tollo

## inosine biosynthetic process (GO:0046103)
Genes: ras, Adar

## inositol phosphorylation (GO:0052746)
Genes: Plc21C, Strn-Mlck, crb, aPKC, l(2)gl

## insulin receptor signaling pathway (GO:0008286)
Genes: dock, chic, Gbp1, mthl10, Ptp61F, Itpr, InR

## integrin-mediated signaling pathway (GO:0007229)
Genes: 192347, if, parvin, kon, Egfr, vn, msk

## intracellular steroid hormone receptor signaling pathway (GO:0030518)
Genes: Hr4, ari-1, ab, Hr38, rig, chico, EcR

## ion homeostasis (GO:0050801)
Genes: mir-bft, 192347, Piezo, Mvl, cnc

## ion transmembrane transport (GO:0034220)
Genes: DAT, dsb, Culd, trp, Best1, trpl

## isocitrate metabolic process (GO:0006102)
Genes: 192347, D2hgdh, DJ-1alpha, mAcon1, Idh

## jump response (GO:0007630)
Genes: up, EcR, pain, pzg, Itpr

## juvenile hormone mediated signaling pathway (GO:0035626)
Genes: N, pon, Kr, Eip75B, ftz-f1, chico, AP-2alpha, numb

## lamellipodium assembly (GO:0030032)
Genes: dia, sn, ena, DAAM

## leg disc pattern formation (GO:0035223)
Genes: arm, brk, Sp1, wg, dac, pan, dpp

## limb development (GO:0060173)
Genes: Nipped-B, bowl, en, Scr, rn, C15, Dll

## limb joint morphogenesis (GO:0036022)
Genes: dpp, bowl, 35557, dve, Dll, rn, N

## lipid biosynthetic process (GO:0008610)
Genes: 192347, Ilp5, cbt, Mondo, Ire1, schlank

## lipid catabolic process (GO:0016042)
Genes: LpR1, Pvr, Jabba, sturkopf, Arf1, Lsd-1, LpR2, schlank

## lipid glycosylation (GO:0030259)
Genes: por, GABPI, wg, Dro, GlcT, wls, ATP6AP2, beta4GalNAcTB

## lipid modification (GO:0030258)
Genes: NLaz, wg, Dro, Jabba, sturkopf, Rac2, Or67d, hh

## lipid oxidation (GO:0034440)
Genes: 192347, Cyp6u1, Cyp6g2, Sik3, cnc, spok

## lipid storage (GO:0019915)
Genes: Pvr, tra2, Akh, for, 192347

